# congenital diaphragmatic hernia

Organism: Mus musculus
Source: Rat Genome Database disease ontology annotations
Evidence codes: IAGP association of genotype and phenotype; ISO sequence orthology

A diaphragm disease characterized by the lack of development of all or part of the diaphragm, which results in an abnormal opening that allows the stomach and intestines to move into the chest cavity and crowd the heart and lungs.

Genes annotated directly (78):
- Kcnq5 (potassium voltage-gated channel, subfamily Q, member 5): ISO from CTD PMID:28189443
- Setd2 (SET domain containing 2): ISO from ClinVar PMID:25741868
- Trps1 (transcriptional repressor GATA binding 1): ISO from ClinVar PMID:11112658
- Ptger1 (prostaglandin E receptor 1 (subtype EP1)): ISO PMID:29115963
- Wnt11 (WNT family member 11): ISO from CTD PMID:25783350
- Cep290 (centrosomal protein 290): ISO from ClinVar PMID:25741868
- Sftpb (surfactant associated protein B): treatment, ISO PMID:11051153
- Stat3 (signal transducer and activator of transcription 3): ISO from CTD PMID:25812446
- Ptgir (prostaglandin I receptor (IP)): ISO PMID:29115963
- Bap1 (Brca1 associated protein 1): ISO from ClinVar PMID:25741868
- Slit3 (slit guidance ligand 3): IAGP from MouseDO; ISO PMID:19944214
- Wt1 (WT1 transcription factor): IAGP from MouseDO; ISO from CTD PMID:21072664
- Tnf (tumor necrosis factor): ISO PMID:10541330
- Kif7 (kinesin family member 7): IAGP from MouseDO; ISO PMID:25921351
- Stag2 (STAG2 cohesin complex component): ISO from ClinVar PMID:25741868
- Cbl (Cbl proto-oncogene): ISO PMID:23143077
- Slit2 (slit guidance ligand 2): ISO PMID:19944214
- Rhoa (ras homolog family member A): ISO from CTD PMID:25783350
- Slc6a4 (solute carrier family 6 (neurotransmitter transporter, serotonin), member 4): ISO PMID:24888825
- Fras1 (Fraser extracellular matrix complex subunit 1): ISO from ClinVar PMID:24700879
- Mks1 (MKS transition zone complex subunit 1): ISO from ClinVar PMID:16415886
- Atp7a (ATPase, copper transporting, alpha polypeptide): ISO PMID:25319798
- Ccn2 (cellular communication network factor 2): ISO from CTD PMID:20939759
- Scnn1b (sodium channel, nonvoltage-gated 1 beta): ISO PMID:16214817
- Met (met proto-oncogene, receptor tyrosine kinase): ISO from ClinVar PMID:14559814
- Fbn1 (fibrillin 1): ISO from ClinVar PMID:25736269
- Fgfrl1 (fibroblast growth factor receptor-like 1): ISO from CTD PMID:20938900; ISO from ClinVar PMID:25741868
- Insr (insulin receptor): ISO from CTD PMID:21433279
- Kif1a (kinesin family member 1A): ISO from ClinVar PMID:25741868
- Pmm2 (phosphomannomutase 2): ISO from ClinVar PMID:11156536
- Pls3 (plastin 3 (T-isoform)): IAGP from MouseDO; ISO from ClinVar PMID:25741868
- Cdk8 (cyclin dependent kinase 8): ISO from ClinVar PMID:25741868
- Htr2a (5-hydroxytryptamine (serotonin) receptor 2A): ISO PMID:24888825
- Trpv4 (transient receptor potential cation channel, subfamily V, member 4): ISO from ClinVar PMID:25741868
- Wdr44 (WD repeat domain 44): ISO from ClinVar PMID:25741868
- Igf2 (insulin-like growth factor 2): treatment, ISO PMID:24352370
- Foxf1 (forkhead box F1): ISO from CTD PMID:27663689
- Lztr1 (leucine-zipper-like transcriptional regulator, 1): ISO from ClinVar PMID:25741868
- Nos3 (nitric oxide synthase 3, endothelial cell): ISO PMID:29216632
- Clcn4 (chloride channel, voltage-sensitive 4): ISO from ClinVar PMID:27550844
- Actb (actin, beta): ISO from ClinVar PMID:25741868
- Gata6 (GATA binding protein 6): ISO PMID:18280291; ISO from ClinVar PMID:24385578
- Igf2r (insulin-like growth factor 2 receptor): ISO from CTD PMID:20620343
- Igf1r (insulin-like growth factor I receptor): ISO from CTD PMID:20620343
- Sod2 (superoxide dismutase 2, mitochondrial): ISO PMID:26534761
- Rad21 (RAD21 cohesin complex component): ISO from ClinVar PMID:25741868
- Gata4 (GATA binding protein 4): IAGP from MouseDO; ISO from ClinVar PMID:15863664; ISO from CTD PMID:23426975
- Igfbp5 (insulin-like growth factor binding protein 5): ISO PMID:19844724
- Epo (erythropoietin): ISO from CTD PMID:27880037
- Igfbp3 (insulin-like growth factor binding protein 3): ISO PMID:19844724
- Eln (elastin): ISO PMID:12194112
- Myod1 (myogenic differentiation 1): ISO from CTD PMID:21258934
- Igf1 (insulin-like growth factor 1): ISO PMID:11409163
- Ogt (O-linked N-acetylglucosamine (GlcNAc) transferase (UDP-N-acetylglucosamine:polypeptide-N-acetylglucosaminyl transferase)): ISO from ClinVar PMID:25741868
- Sod1 (superoxide dismutase 1, soluble): ISO PMID:26534761
- Ace (angiotensin I converting enzyme): ISO PMID:9498404
- Des (desmin): ISO from ClinVar PMID:14724127; ISO from CTD PMID:27651373
- Smarca4 (SWI/SNF related, matrix associated, actin dependent regulator of chromatin, subfamily a, member 4): ISO from ClinVar PMID:25741868
- Frem1 (Fras1 related extracellular matrix protein 1): IAGP from MouseDO; IAGP PMID:23221805; ISO from CTD PMID:23221805; 2 more
- Trio (triple functional domain (PTPRF interacting)): ISO from ClinVar PMID:25741868
- Vegfa (vascular endothelial growth factor A): ISO PMID:15879288
- Myh7 (myosin, heavy polypeptide 7, cardiac muscle, beta): ISO from ClinVar PMID:12707239
- Bmp4 (bone morphogenetic protein 4): ISO PMID:18280291
- Pim1 (Pim1, proto-oncogene, serine/threonine kinase): ISO from CTD PMID:25812446
- Foxc2 (forkhead box C2): ISO from CTD PMID:27663689
- Ep300 (E1A binding protein p300): ISO PMID:24488106; ISO from ClinVar PMID:25741868
- Agtr2 (angiotensin II receptor, type 2): ISO PMID:22113494
- Nipbl (NIPBL cohesin loading factor): ISO from ClinVar PMID:25741868
- Sftpa1 (surfactant associated protein A1): treatment, ISO PMID:11051153
- Mn1 (Mn1 proto-oncogene, transcriptional regulator): ISO from ClinVar PMID:25741868
- Ltbp4 (latent transforming growth factor beta binding protein 4): ISO from ClinVar PMID:25741868
- Ccl2 (C-C motif chemokine ligand 2): ISO from CTD PMID:30418988
- Arid1a (AT-rich interaction domain 1A): ISO from ClinVar PMID:25741868
- Scnn1a (sodium channel, nonvoltage-gated 1 alpha): ISO PMID:16214817
- Myrf (myelin regulatory factor): ISO from ClinVar PMID:25741868; ISO PMID:30532227
- Armc9 (armadillo repeat containing 9): ISO from ClinVar PMID:17576681
- Lcn2 (lipocalin 2): ISO PMID:27592368
- Pqbp1 (polyglutamine binding protein 1): ISO from ClinVar PMID:21267006

Genes annotated directly: IAGP from MouseDO (6):
Lrp1, Ndst1, Nr2f2, Pdgfra, Sox7, Zfpm2

Genes annotated directly: ISO from ClinVar (7):
- Frem2 (Fras1 related extracellular matrix protein 2)
- Kmt2d (lysine (K)-specific methyltransferase 2D)
- Pigl (phosphatidylinositol glycan anchor biosynthesis, class L)
- Robo4 (roundabout guidance receptor 4)
- Tbx1 (T-box 1)
- Taf1 (TATA-box binding protein associated factor 1)
- Frmpd4 (FERM and PDZ domain containing 4)

Further genes annotated to more specific terms (3):
- Pax3 (paired box 3)
- Aldh1a2 (aldehyde dehydrogenase family 1, subfamily A2)
- Lrp2 (low density lipoprotein receptor-related protein 2)

Identifier: DOID:3827
Synonyms: agenesis of hemidiaphragm; Bochdalek hernias; CDH; congenital diaphragmatic defect; congenital diaphragmatic defects; congenital diaphragmatic hernias
Parent terms: is a physical disorder; is a Congenital Abnormalities; is a Diaphragmatic Hernia
Child terms with annotated genes: Donnai-Barrow syndrome (1); Diaphragmatic Hernia 3 (1); Anterior Diaphragmatic Hernia (1); Diaphragmatic Hernia 4 (1); Diaphragmatic Hernia 1 (4)
